Organism: Mus musculus
Source: Enrichr library MGI Mammalian Phenotype 2017
Set type: genes associated with a phenotype

Genes (24):
Gnl3, Wdr36, Klf5, Ptbp1, Cdh1, Ctnna1, Emg1, Pcyt1a, Plcb3, Polr1b, Fgfr2, Noc3l, Itgb1, Incenp, Hnf1b, Tead4, Serpinb5, Rpl38, Smn1, Chd4, Birc5, Pikfyve, Lama1, Fbxo5

Gene set: MP:0002663 absent blastocoele
